Transcription factor: NR4A3 (nuclear receptor subfamily 4 group A member 3)
Species: Homo sapiens
Database: ChEA3, ARCHS4 co-expression library
Content: the 300 genes whose expression follows the factor's most closely across public RNA-seq samples

Co-expressed genes (300):
REL, KDM6B, CD83, OLR1, EGR3, MS4A7, C1QB, NFKBID, NR4A1, NR4A2, CD86, MAP3K8, EGR2, SLC11A1, CXCL16, C1QA, HBEGF, SGK1, SLC2A5, TREM2, TNFSF14, TRAF1, C1QC, CSRNP1, CREM,
ABL2, USP36, RAB20, GPR183, VSIG4, TAMALIN, LILRB4, RGS1, FCER1G, SH2B3, RHBDF2, TMEM52B, PALD1, PLAUR, LTC4S, HLA-DRB4, ZNF331, HLA-DRB1, CSF2RA, CCL4, FOSL2, CCL3, IRAK2, NFATC1, HAVCR2,
FCGR1A, RNASET2, GPX1P1, GPX1, MSR1, MS4A4A, PLK3, ADAP2, CHSY1, HLA-DMA, CCL4L2, OTUD1, SH3TC1, PIM3, APOE, CH25H, CD74, BCL2A1, SLCO2B1, GK, SPP1, LY86, METRNL, NINJ1, PFKFB3,
TRIB1, AIF1, CCL3L3, IFNG, LCP2, LAIR1, ATF3, STX11, TNF, STAT5A, CD14, SNX9, TLR2, RASSF4, DOCK4, SAMSN1, HIVEP3, FOLR2, TMIGD3, ACSL1, SIGLEC10, PLEK, B3GNT5, ZFP36, TYROBP,
ADAM28, HLA-DQB1, C3AR1, SOCS3, NFKB2, CLEC7A, TREM1, HLA-DPB1, MMP19, AKAP13, STX4, HLA-DMB, PLXDC2, PER1, HIVEP2, MS4A6A, PTPRE, PTPN1, ARID5A, CD84, ICOSLG, CSF1R, RILPL2, RELB, NFKB1,
SCIN, RAB7B, GNA13, RASGEF1B, CEBPD, HLA-DPA1, C3, IL18, FMNL3, GPR34, MAFB, WDR91, BHLHE41, FGD4, FAM20A, DUSP5, MAP2K3, FCGRT, NPIPB11, IER5, SLA, ITPRIP, TNFSF13, FOSB, RNF144B,
VMO1, THBD, DUSP8P5, RNASE6, PPARD, SAT1, TBC1D8, ELL2, ETS2, DAGLB, GPR84, STAB1, PDGFB, MPP1, HLA-DRA, TRPM2, SLC15A3, OSM, HSPA7, GBP2, INSIG1, SPHK1, GLA, PIK3R5, ZNFX1,
NPC2, NFIL3, ZMYND15, PNRC1, PADI2, KLF6, FCGR1BP, SLC16A10, TYMP, IL1RN, PTGS2, FNIP2, ICAM1, PELI1, TIPE3, PPP1R15A, BTBD19, KLHL6, CD68, SFMBT2, GCNA, RPL32P1, TBXAS1, TNFRSF1B, ALOX5AP,
JDP2, ITGAX, CD4, IRF4, MYO7A, SRGN, KBTBD8, IGSF6, RNF19A, CCL2, ZC3H12D, RELT, ID2, TM6SF1, IRF8, C5AR1, OTUD4, LILRB1, AP5B1, CYB5D1, HLA-DRB3, SLAMF1, GPR132, PPP1R15B, DOCK10,
ATP1B3, CFLAR, RNF19B, SDCBP, RANBP2, BIRC3, HLA-DRB5, CD274, TMEM106A, LDLRAD4, PTGER4, LPCAT2, IL1B, NLRP3, RIN3, P2RX4, FCGBP, CD72, CEBPB, TNFSF12-TNFSF13, IFI30, DOT1L, TNFSF9, BIN1, HAMP,
SLAMF7, SLC25A19, NRROS, ZC3H12A, BTG2, TNFAIP3, TMEM119, SYTL3, LHFPL2, CD163, MCOLN1, ADPRH, NFKBIZ, TNIP3, NEDD9, DUSP1, MYO9B, SERTAD1, MALT1, JOSD1, PTGES3P1, CLN8, ETV3, LAPTM5, PLD4,
MERTK, CCL3L1, THEMIS2, GADD45B, RNF149, SCIMP, HLA-DOA, NFKBIE, BEST1, VENTX, RAPGEF1, TICAM1, APBB1IP, IFITM10, ADGRE2, P2RX7, SIGLEC9, ZNF267, NFKBIA, MANBA, GPR137B, IL27, STARD8, VASH1, PLCB2
